Gene set: CYP2B6
Organism: Homo sapiens
Source: Harmonizome dataset MSigDB Cancer Gene Co-expression Modules
Set type: co-expressed gene
Association: gene-gene associations by co-expression of genes across collections of microarray samples
Measurement: gene expression by microarray or RNA-seq
cytochrome P450, family 2, subfamily B, polypeptide 6. This gene, CYP2B6, encodes a member of the cytochrome P450 superfamily of enzymes. The cytochrome P450 proteins are monooxygenases which catalyze many reactions involved in drug metabolism and synthesis of cholesterol, steroids and other lipids. This protein localizes to the endoplasmic reticulum and its expression is induced by phenobarbital. The enzyme is known to metabolize some xenobiotics, such as the anti-cancer drugs cyclophosphamide and ifosphamide. Transcript variants for this gene have been described; however, it has not been resolved whether these transcripts are in fact produced by this gene or by a closely related pseudogene, CYP2B7. Both the gene and the pseudogene are located in the middle of a CYP2A pseudogene found in a large cluster of cytochrome P450 genes from the CYP2A, CYP2B and CYP2F subfamilies on chromosome 19q. [provided by RefSeq, Jul 2008] (NCBI Entrez Gene Database, 1555)
Link: http://www.broadinstitute.org/gsea/msigdb/cards/GNF2_CYP2B6

Genes (49):
APCS ASL CYP2C9 APOC4 CES1 CYP27A1 RDH16 LCAT HGFAC CYP2D6 F2 SLC27A5 ABCC6 HAMP CYP2A6 CYP2B6 HPX FBP1 DCXR SDS APOC1 HSD17B6 HRG ANG IGFALS
CYP2C8 SLC22A1 C4BPA GCHFR NNMT TST FCN3 HPN CYP1A2 MAT1A ORM1 SERPING1 C8G F12 ORM2 ITIH4 TAT PROC AGXT SAA4 CYP2E1 SERPINF2 UPB1 HPD
